Organism: Homo sapiens
Source: Enrichr library Virus-Host PPI P-HIPSTer 2020
Set type: human proteins that interact, or are predicted to interact, with a virus or viral protein
Resource: http://phipster.org/

Genes (25):
APP, BRCA1, C4BPA, CD46, CD55, CSMD1, CSMD2, CSMD3, CSNK2A1, FN1, GRB2, ITGA4, NPM1, SELP, SFN, SRC, STAT1, STAT3, SVEP1, YWHAB, YWHAE, YWHAG, YWHAH, YWHAQ, YWHAZ

Gene list: Human rhinovirus A10 1B
